# Wilson-Turner syndrome

Organism: Saccharomyces cerevisiae S288C
Source: Alliance of Genome Resources disease annotations
Evidence codes: IEA electronic annotation; IMP mutant phenotype; ISS sequence or structural similarity

A syndromic X-linked intellectual disability characterized by intellectual disability, truncal obesity, gynecomastia, hypogonadism, dysmorphic facial features, and short stature that has material basis in hemizygous mutation in the LAS1L gene on chromosome Xq12.

Associated genes (2):
- HOS1 (histone deacetylase): implicated via orthology, IEA based on HDAC8 (Hsa)
- LAS1 (rRNA-processing protein LAS1): implicated, IMP PMID:32220933; ISS based on LAS1L (Hsa) PMID:32220933 | implicated via orthology, IEA based on LAS1L (Hsa)

Identifier: DOID:0060814
Synonyms: LAS1L-RELATED CONDITION; MRXS6; MRXSWT; syndromic X-linked intellectual developmental disorder, Wilson-Turner type; syndromic X-linked mental retardation 6; Wilson Turner mental retardation syndrome
Parent terms: is a syndromic X-linked intellectual disability; is a X-linked recessive disease; is a gynecomastia; is a syndrome; is a obesity
